abnormality of the curvature of the vertebral column
Homo sapiens, Harmonizome dataset GWASdb SNP-Phenotype Associations

The presence of an abnormal curvature of the vertebral column. (Human Phenotype Ontology, HP_0010674)

Link: http://jjwanglab.org/gwasdb/gwasdb2/gwasdb2/go_trait/HP:0010674
Set type: phenotype
Association: gene-phenotype associations by manual GWAS curation
Measurement: genetic association by data aggregation from genome-wide association and other genetic association studies

Genes (46):
- ADGRG6 (adhesion G protein-coupled receptor G6)
- LBX1 (ladybird homeobox 1)
- ZWINT (ZW10 interacting kinetochore protein)
- DSCAM (DS cell adhesion molecule)
- PDE10A (phosphodiesterase 10A)
- MYT1 (myelin transcription factor 1)
- ALX4 (ALX homeobox 4)
- GNA12 (G protein subunit alpha 12)
- COLEC12 (collectin subfamily member 12)
- CDKAL1 (CDKAL1 threonylcarbamoyladenosine tRNA methylthiotransferase)
- LIMCH1 (LIM and calponin homology domains 1)
- KRT73 (keratin 73)
- TFB1M (transcription factor B1, mitochondrial)
- DSCAML1 (DS cell adhesion molecule like 1)
- EPHA5 (EPH receptor A5)
- CNTNAP2 (contactin associated protein 2)
- EIF4G1 (eukaryotic translation initiation factor 4 gamma 1)
- RIPK4 (receptor interacting serine/threonine kinase 4)
- PTPRM (protein tyrosine phosphatase receptor type M)
- TEKTL1 (tektin like 1)
- LSS (lanosterol synthase)
- ZNF704 (zinc finger protein 704)
- MCM3AP (minichromosome maintenance complex component 3 associated protein)
- EML6 (EMAP like 6)
- BACE2 (beta-secretase 2)
- CSRP1 (cysteine and glycine rich protein 1)
- TSHZ2 (teashirt zinc finger homeobox 2)
- FBN2 (fibrillin 2)
- PRKG1 (protein kinase cGMP-dependent 1)
- BEAN1 (brain expressed associated with NEDD4 1)
- ATP6V1B1 (ATPase H+ transporting V1 subunit B1)
- DKK3 (dickkopf Wnt signaling pathway inhibitor 3)
- PCNT (pericentrin)
- USP47 (ubiquitin specific peptidase 47)
- KCNT2 (potassium sodium-activated channel subfamily T member 2)
- AGTR1 (angiotensin II receptor type 1)
- TNIK (TRAF2 and NCK interacting kinase)
- MGAT5B (alpha-1,6-mannosylglycoprotein 6-beta-N-acetylglucosaminyltransferase B)
- GABRB1 (gamma-aminobutyric acid type A receptor subunit beta1)
- FAT1 (FAT atypical cadherin 1)
- KCTD10 (potassium channel tetramerization domain containing 10)
- UGT3A2 (UDP glycosyltransferase family 3 member A2)
- LMBRD2 (LMBR1 domain containing 2)
- TIRAP (TIR domain containing adaptor protein)
- GRID1 (glutamate ionotropic receptor delta type subunit 1)
- LOC100506274 (uncharacterized LOC100506274)
